# RNA polymerase III preinitiation complex assembly

Organism: Aspergillus nidulans FGSC A4
Source: Gene Ontology annotations
Aspect: biological process
Evidence codes: IBA biological aspect of ancestor

The formation of a large multiprotein-DNA complex that self-assembles on a tRNA gene through the sequential recruitment of the general initiation factors that compose the preinitiation complex (PIC), (which includes BDP1, BRF1, TBP, TFIIIC in human). The PIC engages RNA polymerase III on its DNA template strand and sparks polymerization of the first few RNA nucleotides.

Genes annotated directly (1):
- ANIA_06575 (transcription factor TFIIIB subunit BDP1): involved in, IBA

Identifier: GO:0070898
Synonyms: RNA polymerase III transcription PIC biosynthesis; RNA polymerase III transcription PIC formation; RNA polymerase III transcriptional preinitiation complex assembly; RNA polymerase III transcriptional preinitiation complex formation
Parent terms: is a transcription preinitiation complex assembly; part of transcription initiation at RNA polymerase III promoter
